# amylin receptor activity (GO:0097643)

Organism: Mus musculus
Source: miEAA, GO Annotations indirect mature

microRNAs (15):
- mmu-miR-10a-5p
- mmu-miR-10b-5p
- mmu-miR-1187
- mmu-miR-339-5p
- mmu-miR-466a-5p
- mmu-miR-466b-5p
- mmu-miR-466c-5p
- mmu-miR-466d-5p
- mmu-miR-466e-5p
- mmu-miR-466i-5p
- mmu-miR-466k
- mmu-miR-466l-5p
- mmu-miR-466o-5p
- mmu-miR-466p-5p
- mmu-miR-706
